Organism: Homo sapiens
Source: HGNC gene groups

Members (22):
FGF1, FGF10, FGF11, FGF12, FGF13, FGF14, FGF16, FGF17, FGF18, FGF19, FGF2, FGF20, FGF21, FGF22, FGF23, FGF3, FGF4, FGF5, FGF6, FGF7, FGF8, FGF9

Gene group: Fibroblast growth factor family (FGF)
References: PMID:15475116.
Identifier: HGNC group 1895
